Organism: Homo sapiens
Source: miEAA, miRWalk GO mature

microRNAs (75):
hsa-miR-92a-3p, hsa-miR-520g-3p, hsa-miR-15a-5p, hsa-miR-320a-3p, hsa-miR-125a-5p, hsa-miR-133a-3p, hsa-miR-155-5p, hsa-miR-451a, hsa-miR-148b-3p, hsa-miR-93-5p, hsa-miR-24-3p, hsa-miR-107, hsa-miR-215-5p, hsa-miR-29b-3p, hsa-miR-328-3p, hsa-miR-100-5p, hsa-miR-29c-3p, hsa-miR-26b-5p, hsa-let-7g-5p, hsa-miR-21-5p, hsa-miR-193b-3p, hsa-miR-33a-5p, hsa-miR-200b-3p, hsa-miR-34b-3p, hsa-miR-520h,
hsa-miR-34b-5p, hsa-miR-744-5p, hsa-miR-147a, hsa-miR-302d-3p, hsa-miR-186-5p, hsa-miR-22-3p, hsa-miR-148a-3p, hsa-miR-378a-3p, hsa-miR-32-5p, hsa-miR-18a-3p, hsa-miR-181d-5p, hsa-miR-374a-5p, hsa-miR-424-5p, hsa-miR-101-3p, hsa-miR-9-5p, hsa-miR-150-5p, hsa-miR-106b-5p, hsa-miR-34a-5p, hsa-miR-128-3p, hsa-miR-192-5p, hsa-miR-330-3p, hsa-miR-373-3p, hsa-miR-181a-5p, hsa-miR-16-5p, hsa-miR-20b-5p,
hsa-miR-145-5p, hsa-miR-205-5p, hsa-miR-769-5p, hsa-let-7e-5p, hsa-miR-126-3p, hsa-miR-17-5p, hsa-miR-877-3p, hsa-miR-361-5p, hsa-miR-141-3p, hsa-miR-195-5p, hsa-miR-504-5p, hsa-miR-372-3p, hsa-miR-335-5p, hsa-miR-134-5p, hsa-miR-200c-3p, hsa-let-7b-5p, hsa-miR-652-3p, hsa-miR-20a-5p, hsa-miR-140-5p, hsa-miR-15b-5p, hsa-miR-103a-3p, hsa-miR-106a-5p, hsa-miR-383-5p, hsa-miR-503-5p, hsa-miR-98-5p

microRNA set: GO0042056 chemoattractant activity
